# Ascorbate and aldarate metabolism

Organism: Mus musculus
Source: miEAA, KEGG mature

microRNAs (30):
- mmu-miR-410-3p
- mmu-miR-340-5p
- mmu-miR-344d-3p
- mmu-miR-329-3p
- mmu-miR-3082-5p
- mmu-miR-467f
- mmu-miR-292a-5p
- mmu-miR-9-5p
- mmu-miR-665-3p
- mmu-miR-362-5p
- mmu-miR-669f-3p
- mmu-miR-1894-5p
- mmu-miR-466i-3p
- mmu-miR-290a-5p
- mmu-miR-1195
- mmu-miR-758-3p
- mmu-miR-149-5p
- mmu-miR-5119
- mmu-miR-3089-5p
- mmu-miR-804
- mmu-miR-34b-5p
- mmu-miR-466l-3p
- mmu-miR-466f-3p
- mmu-miR-181a-5p
- mmu-miR-706
- mmu-miR-19b-3p
- mmu-miR-344e-3p
- mmu-miR-883a-5p
- mmu-miR-301b-3p
- mmu-miR-362-3p
